very-long-chain (3R)-3-hydroxyacyl-CoA dehydratase activity (GO:0102158)
Mus musculus, miEAA, GO Annotations indirect mature

microRNAs (8):
- mmu-miR-139-5p
- mmu-miR-1929-5p
- mmu-miR-206-3p
- mmu-miR-298-5p
- mmu-miR-3082-5p
- mmu-miR-3105-5p
- mmu-miR-5135
- mmu-miR-709
